Disease: frontotemporal dementia and/or amyotrophic lateral sclerosis 6
Species: Xenopus laevis
Database: Alliance of Genome Resources disease annotations
Description: An amyotrophic lateral sclerosis that has material basis in mutation in the VCP gene on chromosome 9p13.
Identifier: DOID:0060205
Synonyms: ALS14; amyotrophic lateral sclerosis 14; amyotrophic lateral sclerosis 14, with or without frontotemporal dementia; amyotrophic lateral sclerosis 14 without frontotemporal dementia; amyotrophic lateral sclerosis type 14; amyotrophic lateral sclerosis, with or without frontotemporal dementia
Parent terms: is a Frontotemporal Dementia and/or Amyotrophic Lateral Sclerosis
Evidence codes: IEA electronic annotation

Associated genes (2):
- vcp.L (valosin containing protein L homeolog): implicated via orthology, IEA based on VCP (Hsa)
- vcp.S (valosin containing protein S homeolog): implicated via orthology, IEA based on VCP (Hsa)
